Transcription factor: GATAD2B (GATA zinc finger domain containing 2B)
Species: Homo sapiens
Database: ChEA3 tissue library, adipose
Content: genes co-expressed with the factor in samples of this tissue

Co-expressed genes (300):
KANSL1, KMT2A, KMT2E, PRRC2C, EP300, NCOA6, NHSL2, BRD10, ATXN2, CREBBP, TJP1, SPDYE16, YLPM1, WNK1, PRDM2, PHF21A, RUNX1T1, KAT6B, FBXL20, SETD5, ABI2, SPEN, CNOT4, BPTF, BOD1L1,
PHACTR4, NUP214, SIN3A, ERC1, MPV17L, SRRM1, SCAF4, MBD5, CLASP1, NIPBL, MTCL2, GPATCH8, RP11-274B21.1, FAM193A, GABPB2, NFIA, RBM28, SRCAP, ANKRD36B, BAZ2B, KMT2C, KMT2D, CFLAR, MDM4, TUT4,
UBN2, AFF1, CCDC30, TAF8, HECTD4, SLFN12L, PEAK1, RSF1, MAML3, CDC42BPA, TTC34, SYNRG, NFIC, BRD4, KAT6A, CYB5R5, NPIPB4, ZFHX4, GALR1, NFIB, HIPK2, ABCC9, USF3, NOPCHAP1, CFAP251,
MAML2, TMEM106A, RPAP2, C4BPB, HYPK, RNF214, UTRN, ZNF264, ASH1L, PCM1, ZNF347, SRRM2, PCDHB13, NRDE2, SCAPER, AGO3, ZNF814, NCOA1, KCNC4, ZNF7, WIPF2, RP11-124L9.2, NFX1, ZNF609, REL,
FAM241A, MTRFR, PATE4, INO80C, GOLGB1, WASF2, NFAT5, DYNC2I1, RERE, ARID1A, ZC3H13, TNRC6C, CBFA2T2, AKR1B15, KALRN, CCL28, MLLT10, FBXL2, NBPF9, FOXP1, FAM228B, ELMO1, CYP3A5, RDH16, KIAA1328,
TAF3, ERICH1, AAK1, FGF13, EPB41L4A, AC008072.1, PGM5P2, WTIP, POTEC, POU2F1, ZMIZ1, CEACAM8, FAM117B, LINC02898, MYCBP2, POLR2J3, INTU, SHPRH, EBF1, BCAS3, ARHGEF9, SMAD2, ZNF791, ZHX2, R3HDM1,
RBMS2, KDM3B, C2CD3, CCDC122, CCDC171, SMARCA2, PHF3, SOX5, EP400P1, DIP2C-AS1, ALG11, BICRAL, MRTFB, CHD6, MIPOL1, CCDC125, ZNF431, VPS13B, TEX9, XRCC2, EFHC1, LPP, CBX5, ATXN3, FRK,
ZNF142, PCDHB11, RP11-455G16.1, ODF2L, ATP10B, ZNF471, PDE6A, TCAF2, ZNF585B, HELB, ARID1B, ACSM2A, SYNE2, OLA1P3, GFOD2, KYNU, ZNF670-ZNF695, GLB1L3, AC073333.1, RP11-188C12.2, KLRD1, ZSCAN30, ANKRD17, RILPL1, ALMS1,
HYKK, RREB1, RASEF, TCF7L2, ADGRF1, HIVEP1, TCEANC2, HTRA4, SSBP2, SLC4A5, CTCFL, EYS, MPHOSPH8, ANKRD36BP2, SFT2D2, HTN1, AKAP9, SCAND2P, UNC80, CDK12, SHROOM4, ERVW-1, CYB5R4, KCNB1, EMSY,
HUWE1, BLOC1S6, SPINK9, UGT1A1, GADL1, WFDC1, CLIP1, ATF7, PHF12, ATF7IP, NSD3, MRNIP, ACKR2, NEDD4, ZNF713, SPDYE2, MYLK3, ADAMTSL3, ZNF519, RP11-386I23.1, DMD, GARRE1, PPP1R12B, ZKSCAN3, ACSM2B,
POM121C, MYORG, NRIP2, WDPCP, TMEM236, ANKRD20A19P, ZFPM2, RPS6KA5, RNFT2, ZC3H6, BDP1, ZNF587, WDFY2, OPRM1, STARD9, SEC24B, DPY19L2P2, MAK, PPP5D1P, PRDM7, TNRC6A, CFAP69, ZNF493, CWF19L2, DIAPH2,
SMG1, BAZ2A, MYCBPAP, SZT2, KCNJ6, ASB3, PPP1R13B, ZNF366, CATSPER2, TPH2, FBXO15, LTO1, NSRP1, KIAA2012, CSPG4P12, GIGYF2, ZNF660, GAB1, AL023806.1, SLC35E3, ZC3H11D, MYO18A, DRC8, MED12, CCDC144A
